Organism: Schizosaccharomyces pombe
Source: Gene Ontology annotations
Aspect: molecular function
Evidence codes: IBA biological aspect of ancestor; IEA electronic annotation; IGI genetic interaction

Genes annotated directly (1):
- cho2: enables, IGI with UniProtKB:P05374 PMID:9755189; IEA; IBA

GO term: phosphatidylethanolamine N-methyltransferase activity
Catalysis of the reaction: S-adenosyl-L-methionine + phosphatidylethanolamine = S-adenosyl-L-homocysteine + H+ + phosphatidyl-N-methylethanolamine.
Identifier: GO:0004608
Parent terms: is a N-methyltransferase activity; is a S-adenosylmethionine-dependent methyltransferase activity
